Leukemia, Lymphoblastic, Acute
Homo sapiens, miEAA, HMDD precursor

microRNAs (45):
- hsa-mir-196a-2
- hsa-mir-22
- hsa-mir-195
- hsa-mir-155
- hsa-mir-19a
- hsa-mir-142
- hsa-mir-652
- hsa-mir-196b
- hsa-mir-223
- hsa-mir-708
- hsa-mir-17
- hsa-mir-200c
- hsa-mir-1290
- hsa-mir-221
- hsa-mir-181b-1
- hsa-mir-19b-1
- hsa-mir-99a
- hsa-mir-520h
- hsa-mir-101-2
- hsa-mir-331
- hsa-mir-499a
- hsa-mir-34a
- hsa-mir-204
- hsa-mir-126
- hsa-mir-100
- hsa-mir-150
- hsa-mir-29a
- hsa-mir-222
- hsa-mir-148a
- hsa-mir-20a
- hsa-mir-149
- hsa-mir-18a
- hsa-mir-15a
- hsa-mir-2909
- hsa-mir-181a-2
- hsa-mir-146a
- hsa-mir-128-2
- hsa-mir-664a
- hsa-mir-595
- hsa-let-7b
- hsa-mir-16-1
- hsa-mir-92a-1
- hsa-mir-326
- hsa-mir-21
- hsa-mir-339
